# positive regulation of vitamin D biosynthetic process

Organism: Bos taurus
Source: Gene Ontology annotations
Aspect: biological process
Evidence codes: IEA electronic annotation

Any process that increases the rate, frequency or extent of a vitamin D biosynthetic process. Vitamin D biosynthesis is the chemical reactions and pathways resulting in the formation of vitamin D, any of a group of related, fat-soluble compounds that are derived from delta-5,7 steroids and play a central role in calcium metabolism. Specific forms of vitamin D include calciferol (ergocalciferol; vitamin D2) and cholecalciferol (calciol; vitamin D3).

Genes annotated directly (1):
- IFNG (interferon gamma): involved in, IEA

Identifier: GO:0060557
Parent terms: is a positive regulation of steroid biosynthetic process; is a positive regulation of vitamin metabolic process; is a regulation of vitamin D biosynthetic process
Regulates: positively regulates vitamin D biosynthetic process
